Organism: Rattus norvegicus
Source: Rat Genome Database disease ontology annotations
Evidence codes: ISO sequence orthology

Genes annotated directly (1):
- Nr5a1 (nuclear receptor subfamily 5, group A, member 1): ISO from OMIM; ISO from ClinVar PMID:25741868

Disease: 46,XX sex reversal 4
A 46,XX sex reversal that has material basis in heterozygous mutation in the NR5A1 gene on chromosome 9q33.3.
Identifier: DOID:0111764
Synonyms: SRXX4
Parent terms: is a autosomal dominant disease; is a 46,XX sex reversal
